endocytic transport variant WBPhenotype:0001421
Caenorhabditis elegans, WormEnrichr library RNAi Phenotypes WormBase 2018

Set type: genes associated with a phenotype

Genes (14):
- chat-1 (CDC50 family protein chat-1)
- chc-1 (putative clathrin heavy chain 1)
- dyn-1 (Dynamin)
- hgrs-1 (Hepatocyte growth factor-regulated tyrosine kinase substrate)
- mvb-12 (Multivesicular body subunit 12A)
- rab-11.1 (Ras-related protein rab-11.1)
- rab-11.2 (Ras-related protein Rab-25)
- rab-5 (small monomeric GTPase)
- rab-7 (Ras-related protein Rab-7a)
- rme-2 (EGF-like domain-containing protein)
- sand-1 (Vacuolar fusion protein MON1 homolog)
- tsg-101 (Tumor susceptibility gene 101 protein)
- unc-108 (Ras-related protein Rab-2)
- vps-4 (vesicle-fusing ATPase)
